Organism: Mus musculus
Source: Gene Ontology annotations
Aspect: biological process
Evidence codes: IBA biological aspect of ancestor; IDA direct assay; IEA electronic annotation; IGI genetic interaction; IMP mutant phenotype; ISO sequence orthology; ISS sequence or structural similarity

Genes annotated directly (25):
- Add2 (adducin 2): involved in, IEA; ISO
- Aimp1 (aminoacyl tRNA synthetase complex-interacting multifunctional protein 1): involved in, IDA PMID:11306575; ISO
- Ankrd22 (ankyrin repeat domain 22): acts upstream of or within, IMP (part of response to wounding; occurs in intestine) PMID:34217895 | involved in, IBA
- Axdnd1 (axonemal dynein light chain domain containing 1): acts upstream of or within, IMP PMID:38997255
- B4galt1 (UDP-Gal:betaGlcNAc beta 1,4- galactosyltransferase, polypeptide 1): acts upstream of or within, IMP (occurs in skin; results in movement of macrophage) PMID:15039218
- Ccl25 (C-C motif chemokine ligand 25): acts upstream of or within, IDA (occurs in thymus primordium; results in movement of pro-T cell) PMID:15358618
- Cd34 (CD34 antigen): acts upstream of or within, IMP (occurs in spleen; results in movement of leukocyte) PMID:15701716; IMP (occurs in bone marrow; results in movement of leukocyte) PMID:15701716
- Dbh (dopamine beta hydroxylase): acts upstream of or within, IMP (occurs in carotid artery) PMID:15849236
- Elane (elastase, neutrophil expressed): acts upstream of or within, IMP PMID:15034066
- F2rl1 (F2R like trypsin receptor 1): involved in, ISS; IEA; ISO
- Foxj1 (forkhead box J1): involved in, IMP PMID:16339515
- Il1b (interleukin 1 beta): acts upstream of or within, IDA PMID:15034066
- Itga3 (integrin alpha 3): involved in, IBA
- Itga6 (integrin alpha 6): acts upstream of or within, IMP (occurs in thymus; results in movement of pro-T cell) PMID:7621877; IGI with Syn2 (occurs in hippocampus) PMID:7777057; IGI with Syn2 (occurs in occipital cortex) PMID:7777057 | involved in, IBA
- Itga7 (integrin alpha 7): involved in, IBA
- Itgb7 (integrin beta 7): acts upstream of or within, IMP PMID:15484189 | involved in, IBA; IEA
- Madcam1 (mucosal vascular addressin cell adhesion molecule 1): acts upstream of or within, IMP PMID:15484189
- Nkx2-3 (NK2 homeobox 3): acts upstream of or within, IMP (occurs in spleen; results in movement of leukocyte) PMID:10790368; IMP (occurs in spleen) PMID:10926756
- Pde4b (phosphodiesterase 4B, cAMP specific): acts upstream of or within, IMP PMID:15585880
- Pde4d (phosphodiesterase 4D, cAMP specific): acts upstream of or within, IMP (results in movement of neutrophil) PMID:15585880
- Podxl (podocalyxin-like): acts upstream of or within, IMP (occurs in spleen; results in movement of leukocyte) PMID:15701716; IMP (occurs in bone marrow; results in movement of leukocyte) PMID:15701716
- Rock1 (Rho-associated coiled-coil containing protein kinase 1): involved in, IEA; ISO
- Selp (selectin, platelet): acts upstream of or within, IMP PMID:15484189 | involved in, ISO
- Selplg (selectin, platelet (p-selectin) ligand): involved in, ISO
- Tnf (tumor necrosis factor): acts upstream of or within, IDA PMID:15034066

Genes annotated directly: involved in, IEA (5):
Icam1, Itga4, Msn, Sell, Tcam1

Further genes annotated to more specific terms (222):
Abcc1, Adam8, AI182371, Alox5, Ano6, Anxa1, Aoc3, Arhgef5, Artn, Asb2, Bsg, C3, C5ar1, Cadm1, Calca, Ccdc92, Ccl1, Ccl11, Ccl12, Ccl19, Ccl2, Ccl20, Ccl21a, Ccl21b, Ccl21c,
Ccl22, Ccl24, Ccl26, Ccl27a, Ccl28, Ccl3, Ccl4, Ccl5, Ccl7, Ccl8, Ccr1, Ccr1l1, Ccr2, Ccr3, Ccr6, Ccr7, Cd177, Cd209a, Cd209c, Cd209e, Cd24a, Cd69, Cd99, Cd99l2, Cdc42,
Ch25h, Chga, Chst4, Cklf, Cmtm4, Cnr2, Coro1a, Coro1c, Crk, Crkl, Crtam, Csf3r, Ctsg, Cx3cl1, Cx3cr1, Cxadr, Cxcl1, Cxcl10, Cxcl12, Cxcl13, Cxcl15, Cxcl16, Cxcl17, Cxcl2, Cxcl3,
Cxcl5, Cxcl9, Cxcr1, Cxcr2, Cxcr3, Cxcr5, Cyp4f13, Cyp7b1, Dapk2, Dock8, Dpep1, Edn2, Edn3, Ednrb, Emp2, Enpp1, Eps8, Epx, Ext1, F11r, Fam3d, Fcer1g, Fcgr3, Fer, Ffar2,
Flt1, Fut4, Fut7, Gas6, Gata3, Gba1, Gbf1, Gcnt1, Ggt5, Gm5849, Gnai1, Golph3, Gp2, Gpr15, Gpr15lg, Gpr183, Gpr25, Gpr35, H2bc1, Hc, Hsd3b7, Icam2, Ifng, Il16, Il17a,
Il17b, Il17ra, Il17rc, Irak4, Itga1, Itga9, Itgal, Itgam, Itgb1, Itgb2, Itgb2l, Jagn1, Jam2, Jam3, Jaml, Kcnn4, Kit, Lbp, Lep, Lgals3, Lrp12, Lypd10, Lypd11, Lyst, Mcoln2,
Mdk, Mmp2, Mmp9, Msmp, Myo1g, Myo9b, Nedd9, Ninj1, Nlrp12, Nup85, Pdgfb, Pecam1, Pf4, Pik3ca, Pikfyve, Plec, Plg, Podxl2, Ppbp, Ppia, Ppib, Prcd, Prex1, Prkca, Prtn3,
Ptafr, Ptn, Ptpro, Rac1, Retnlg, Ror2, Rpl13a, Rps19, Rtn4, S100a8, S100a9, S1pr1, Sbds, Scg2, Sele, Sirpa, Sirpb1a, Sirpb1b, Sirpb1c, Slamf1, Slamf8, Slamf9, Slc12a2, Slc37a4, Spn,
Spns2, Spp1, Srp54a, Stat5b, Syk, Tafa4, Tbx21, Tgfb2, Tnfsf11, Trem1, Trem3, Trim55, Trpm2, Trpm4, Umod, Vav1, Vav3, Vcam1, Vegfa, Wdr1, Wnk1, Xcl1

GO term: leukocyte migration
The movement of a leukocyte within or between different tissues and organs of the body.
Identifier: GO:0050900
Synonyms: immune cell migration; immune cell trafficking; leucocyte migration; leucocyte trafficking; leukocyte trafficking
Parent terms: is a immune system process; is a cell migration
Child terms with annotated genes: leukocyte migration involved in immune response (3); leukocyte migration involved in inflammatory response (27); leukocyte chemotaxis (143); cellular extravasation (45); diapedesis (8); mononuclear cell migration (113); myeloid leukocyte migration (135)
